abnormal myocardial trabeculae morphology
Mus musculus (genes given as human orthologs), Harmonizome dataset MPO Gene-Phenotype Associations

any structural anomaly of the supporting bundles of muscular fibers lining the walls of the heart (Mammalian Phenotype Ontology, MP_0002189)

Link: http://www.informatics.jax.org/searches/Phat.cgi?id=MP:0002189
Set type: phenotype
Association: gene-phenotype associations from phenotyping studies of knockout mice
Measurement: association by various assays depending on phenotype

Genes (120):
ABL1 ACVRL1 ADAM17 ADGRG6 ADM AKAP13 ALDH1A2 ANGPT1 ANKRD17 ARID1A BAZ1B BMP10 BTAF1 CALR CASP8 CFLAR CSNK2A1 DLL4 DNAH11 EFNB2 EGLN1 EP300 EPHB4 ERBB2 ERBB3
ERBB4 FADD FES FGF16 FGFR2 FHOD3 FKBP1A FOXH1 FOXO1 GATA4 GATA5 GJA1 GJC1 GRK2 GYS1 HAND1 HAND2 HAS2 HDAC2 HHEX HIF1A HTR2B ITGAV JARID2 JMJD6
JUP KDM6A KIFAP3 LATS2 MAP2K5 MAP3K3 MAP3K7 MAPK14 MAPK7 MECOM MED1 MED24 MEF2C MEGF8 MEN1 MEST MOSPD3 MYCN MYL7 NACA NCOA6 NFAT5 NKX2-5 NODAL NOTCH1
NOTCH2 NPRL3 NR2F2 NRG1 NTF3 OVOL2 PDCD10 PDLIM3 PDPN PKD1 PKP2 POR PPARG PTPRB PTPRJ RB1CC1 RBP4 RBPJ RXRA RYR2 SCN5A SH3PXD2B SHC1 SLC8A1 SMAD7
SMYD1 SOS1 TAB1 TEAD1 TEK TGFB2 TGFBR3 TMEM100 TMOD1 TTN TXNRD2 UBE4B UBP1 VEGFA WASF2 WNK1 XBP1 XIRP2 YWHAE ZFP36L1
